microRNA set: regulation of histone acetylation (GO:0035065)
Species: Homo sapiens
Database: miEAA, GO Annotations indirect mature

microRNAs (200):
hsa-let-7i-3p, hsa-miR-1-3p, hsa-miR-103a-3p, hsa-miR-1236-3p, hsa-miR-1238-3p, hsa-miR-1273h-3p, hsa-miR-128-3p, hsa-miR-130b-5p, hsa-miR-137-3p, hsa-miR-140-3p, hsa-miR-141-5p, hsa-miR-143-3p, hsa-miR-145-5p, hsa-miR-1468-3p, hsa-miR-1470, hsa-miR-150-5p, hsa-miR-155-5p, hsa-miR-15a-5p, hsa-miR-15b-5p, hsa-miR-16-5p, hsa-miR-181a-5p, hsa-miR-1827, hsa-miR-1910-3p, hsa-miR-192-5p, hsa-miR-195-5p,
hsa-miR-1972, hsa-miR-203a-3p, hsa-miR-204-5p, hsa-miR-205-3p, hsa-miR-211-5p, hsa-miR-2115-5p, hsa-miR-2116-3p, hsa-miR-216a-3p, hsa-miR-219b-3p, hsa-miR-221-3p, hsa-miR-2276-5p, hsa-miR-24-3p, hsa-miR-2467-3p, hsa-miR-25-3p, hsa-miR-28-3p, hsa-miR-302f, hsa-miR-30c-5p, hsa-miR-3124-3p, hsa-miR-3148, hsa-miR-3182, hsa-miR-3183, hsa-miR-32-5p, hsa-miR-335-3p, hsa-miR-33a-5p, hsa-miR-361-3p,
hsa-miR-3612, hsa-miR-3613-3p, hsa-miR-363-3p, hsa-miR-3646, hsa-miR-3662, hsa-miR-3667-5p, hsa-miR-367-3p, hsa-miR-3678-3p, hsa-miR-3681-3p, hsa-miR-377-5p, hsa-miR-3915, hsa-miR-3927-5p, hsa-miR-3928-3p, hsa-miR-3929, hsa-miR-3940-5p, hsa-miR-3942-3p, hsa-miR-3942-5p, hsa-miR-3978, hsa-miR-409-3p, hsa-miR-424-5p, hsa-miR-4257, hsa-miR-4269, hsa-miR-4282, hsa-miR-4284, hsa-miR-4286,
hsa-miR-4287, hsa-miR-4301, hsa-miR-4325, hsa-miR-4326, hsa-miR-4436b-5p, hsa-miR-4469, hsa-miR-4478, hsa-miR-4507, hsa-miR-4520-2-3p, hsa-miR-4520-3p, hsa-miR-4529-3p, hsa-miR-455-3p, hsa-miR-4640-5p, hsa-miR-4645-5p, hsa-miR-4652-3p, hsa-miR-4659a-3p, hsa-miR-4659b-3p, hsa-miR-4667-3p, hsa-miR-4668-5p, hsa-miR-4673, hsa-miR-4685-3p, hsa-miR-4691-5p, hsa-miR-4695-5p, hsa-miR-4699-3p, hsa-miR-4703-5p,
hsa-miR-4713-5p, hsa-miR-4722-5p, hsa-miR-4723-3p, hsa-miR-4726-5p, hsa-miR-4751, hsa-miR-4753-3p, hsa-miR-4755-3p, hsa-miR-4755-5p, hsa-miR-4756-3p, hsa-miR-4768-3p, hsa-miR-4768-5p, hsa-miR-4770, hsa-miR-4778-3p, hsa-miR-4778-5p, hsa-miR-485-3p, hsa-miR-488-3p, hsa-miR-497-5p, hsa-miR-5006-3p, hsa-miR-502-5p, hsa-miR-508-5p, hsa-miR-5088-3p, hsa-miR-516a-3p, hsa-miR-516b-3p, hsa-miR-532-3p, hsa-miR-548ac,
hsa-miR-548aj-5p, hsa-miR-548as-3p, hsa-miR-548aw, hsa-miR-548bb-3p, hsa-miR-548d-3p, hsa-miR-548e-5p, hsa-miR-548f-5p, hsa-miR-548g-5p, hsa-miR-548h-3p, hsa-miR-548u, hsa-miR-548x-5p, hsa-miR-548z, hsa-miR-552-5p, hsa-miR-5571-5p, hsa-miR-5582-5p, hsa-miR-5591-3p, hsa-miR-5693, hsa-miR-607, hsa-miR-6077, hsa-miR-6086, hsa-miR-6088, hsa-miR-6124, hsa-miR-615-3p, hsa-miR-623, hsa-miR-627-3p,
hsa-miR-629-3p, hsa-miR-629-5p, hsa-miR-642a-5p, hsa-miR-645, hsa-miR-6499-3p, hsa-miR-650, hsa-miR-6511a-5p, hsa-miR-6515-3p, hsa-miR-6516-5p, hsa-miR-653-5p, hsa-miR-660-5p, hsa-miR-665, hsa-miR-6715b-5p, hsa-miR-6749-3p, hsa-miR-6769b-3p, hsa-miR-6777-3p, hsa-miR-6780a-3p, hsa-miR-6792-3p, hsa-miR-6798-3p, hsa-miR-6807-5p, hsa-miR-6808-5p, hsa-miR-6809-3p, hsa-miR-6832-3p, hsa-miR-6833-3p, hsa-miR-6835-3p,
hsa-miR-6838-5p, hsa-miR-6839-3p, hsa-miR-6840-3p, hsa-miR-6845-3p, hsa-miR-6846-3p, hsa-miR-6847-5p, hsa-miR-6867-3p, hsa-miR-6875-3p, hsa-miR-6892-3p, hsa-miR-6893-5p, hsa-miR-6895-5p, hsa-miR-7-5p, hsa-miR-7106-3p, hsa-miR-7113-3p, hsa-miR-7161-5p, hsa-miR-7162-5p, hsa-miR-7703, hsa-miR-7850-5p, hsa-miR-8485, hsa-miR-877-3p, hsa-miR-9-5p, hsa-miR-92a-3p, hsa-miR-92b-3p, hsa-miR-940, hsa-miR-95-5p
